# SNTG2

Organism: Homo sapiens
Source: Enrichr library BioPlex 2017
Set type: proteins that physically interact with the named protein or belong to its complex
Resource: http://bioplex.hms.harvard.edu/

Genes (10):
DMD SNTA1 UTRN DTNA SNTB1 CTNNAL1 DTNB EPSTI1 SNTB2 RNF31
